Gene list: GOBP_MIRNA_PROCESSING
Species: Homo sapiens
Database: MSigDB 2026.2.Hs, GO biological process
Description: miRNA processing
Exact source: GO:0035196

Members (46):
LIN28B, HNF1A, DICER1, ZC3H7B, TRUB1, PUS10, NCBP2, SRRT, DROSHA, LIN28A, AGO3, ZC3H7A, ADAR, ZC3H10, SMAD2, PRKRA, RIPK1, TNRC6B, METTL14, TARBP2, SMAD3, SRSF3, AGO1, TGFB1, TNRC6A,
AGO4, BCDIN3D, TNRC6C, METTL3, HOXB-AS3, IL6, DDX5, TUT4, AGO2, BMP4, NCBP1, TUT7, DGCR8, PUM2, HNRNPA2B1, SMAD1, SNIP1, TRIM71, SPOUT1, PUM1, STAT3
